Gene list: Mesenchymal Chondrosarcoma
Species: Homo sapiens
Database: Enrichr library DisGeNET
Set type: genes associated with a disease
Resource: https://www.disgenet.org

Genes (13):
IL1A, MKI67, MYC, CD99, CDX1, BCL2, IRF2BP2, NCOA2, PDGFRA, HEY1, SOX9, IHH, COL2A1
